Asparaginase (ASRGL1)
Therapeutic Target Database, successful target

Gene: ASRGL1
Synonyms: Lasparagine amidohydrolase; Isoaspartyl peptidase/Lasparaginase beta chain; Isoaspartyl peptidase/Lasparaginase; Isoaspartyl dipeptidase; Betaaspartylpeptidase; Asparaginaselike protein 1; ASRGL1
Class: Peptidase
EC number: EC 3.4.19.5
Function: Has both L-asparaginase and beta-aspartyl peptidase activity. May be involved in the production of L-aspartate, which can act as an excitatory neurotransmitter in some brain regions. Is highly active with L-Asp beta-methyl ester. Besides, has catalytic activity toward beta-aspartyl dipeptides and their methyl esters, including beta-L-Asp-L-Phe, beta-L-Asp-L-Phe methyl ester (aspartame), beta-L-Asp-L-Ala, beta-L-Asp-L-Leu and beta-L- Asp-L-Lys. Does not have aspartylglucosaminidase activity and is inactive toward GlcNAc-L-Asn. Likewise, has no activity toward glutamine.

Drugs by highest clinical status
Approved: Calaspargase pegol (inhibitor)
Phase 3: GRASPA (modulator)
